MGE_241, allen brain
Homo sapiens, Human Reference Atlas ASCT+B tables

Located in: cerebral cortex
Organ: allen brain
References: Siletti, Kimberly et al. 2022. "Transcriptomic diversity of cell types across the adult human brain." bioRxiv. https://doi.org/10.1101/2022.10.12.511898; https://doi.org/10.1101/2022.10.12.511898

Gene markers (4):
- ANKRD30B (ankyrin repeat domain 30B)
- BMP6 (bone morphogenetic protein 6)
- RP11-656G20.1
- SOX6 (SRY-box transcription factor 6)
